# GTF2F1 (general transcription factor IIF subunit 1) (part 5 of 6)

Organism: Homo sapiens
Source: GTRD 20.06
Method: at least one ChIP-seq meta-cluster of the factor in the promoter, -1000 to +100 bp from the transcription start site

Bound genes, continued:
NOP2, NOP35P1, NOP53, NOP53-AS1, NOP56, NOP58, NOP9, NOPCHAP1, NORAD, NOS1AP, NOS3, NOSIP, NOTCH1, NOTCH2NLA, NOTCH2P1, NOTCH3, NOTUM, NOVA2, NOX5, NOXA1, NOXO1, NPAS1, NPAS2, NPAT, NPB,
NPC1, NPC1L1, NPC2, NPDC1, NPHP1, NPHP3, NPHP3-ACAD11, NPHP3-AS1, NPHP4, NPHS1, NPIPB2, NPL, NPLOC4, NPM1, NPM2, NPM3, NPNT, NPPA-AS1, NPPB, NPR1, NPRL2, NPRL3, NPTN, NPTX1, NPTXR,
NPW, NPY1R, NQO1, NQO1-DT, NQO2, NQO2-AS1, NR0B1, NR0B2, NR1D1, NR1D2, NR1H2, NR1H3, NR1H4, NR1I2, NR2C1, NR2C2, NR2F1, NR2F1-AS1, NR2F2, NR2F2-AS1, NR2F6, NR3C1, NR3C2, NR4A1, NR4A2,
NR4A3, NR5A1, NR6A1, NRARP, NRAS, NRAV, NRBF2, NRBP1, NRBP2, NRDC, NRDE2, NREP, NRF1, NRGN, NRIP1, NRIP3, NRIP3-DT, NRL, NRM, NRN1L, NRP1, NRP2, NRROS, NRSN2, NRSN2-AS1,
NRTN, NRXN2, NRXN3, NSA2, NSD1, NSD2, NSD3, NSDHL, NSFL1C, NSG1, NSG2, NSL1, NSMAF, NSMCE1, NSMCE1-DT, NSMCE2, NSMCE4A, NSRP1, NSUN2, NSUN3, NSUN4, NSUN5, NSUN6, NT5C, NT5C1A,
NT5C2, NT5C3A, NT5DC1, NT5DC2, NT5DC3, NT5DC4, NT5M, NTAN1, NTAQ1, NTHL1, NTMT1, NTN4, NTPCR, NTRK1, NTSR2, NUAK2, NUB1, NUBP1, NUBP2, NUBPL, NUCB1, NUCB2, NUCKS1, NUCLEOLIN, NUDC,
NUDCD1, NUDCD2, NUDCD3, NUDT1, NUDT13, NUDT15, NUDT16, NUDT16-DT, NUDT16L1, NUDT16L2P, NUDT17, NUDT18, NUDT19, NUDT19P5, NUDT2, NUDT21, NUDT22, NUDT3, NUDT4, NUDT5, NUDT6, NUDT7, NUDT8, NUDT9, NUF2,
NUFIP1, NUFIP2, NUMA1, NUMBL, NUP107, NUP133, NUP153, NUP155, NUP160, NUP188, NUP205, NUP210, NUP214, NUP35, NUP37, NUP42, NUP43, NUP50, NUP50-DT, NUP54, NUP58, NUP62, NUP62CL, NUP85, NUP88,
NUP93, NUP93-DT, NUP98, NUPR1, NUS1, NUSAP1, NUTF2, NUTM1, NUTM2A-AS1, NUTM2B-AS1, NVL, NWD2, NXF1, NXNL1, NXNL2, NXPE3, NXPH1, NXPH3, NXT1, NXT2, NYAP1, NYNRIN, OARD1, OAS1, OAS3,
OAT, OAZ1, OAZ2, OAZ3, OBI1, OBSCN, OBSCN-AS1, OBSL1, OCEL1, OCIAD1, OCIAD2, OCLN, OCRL, ODAD1, ODAD3, ODAD4, ODAM, ODC1, ODF2, ODF2L, ODR4, OFD1, OFD1P17, OGA, OGDH,
OGDHL, OGFOD1, OGFOD2, OGFOD3, OGFR-AS1, OGFRL1, OGG1, OGT, OIP5, OIP5-AS1, OLA1, OLFM1, OLFM2, OLMALINC, OMA1, ONECUT2, OOEP, OPA1, OPHN1, OPLAH, OPN3, OPRL1, OR11K2P, OR2AT2P, OR51B5,
OR7E14P, ORAI1, ORAI2, ORAI3, ORC1, ORC2, ORC3, ORC4, ORC5, ORC6, ORM2, ORMDL1, ORMDL2, ORMDL3, OS9, OSBP, OSBP2, OSBPL10, OSBPL11, OSBPL1A, OSBPL3, OSBPL5, OSBPL6, OSBPL7, OSBPL8,
OSBPL9, OSCAR, OSCP1, OSER1, OSER1-DT, OSGEP, OSGEPL1, OSGEPL1-AS1, OSGIN1, OSGIN2, OSM, OSMR, OSR2, OST4, OSTC, OSTF1, OSTM1, OTOA, OTP, OTUB1, OTUB2, OTUD1, OTUD3, OTUD4, OTUD5,
OTUD6B, OTUD6B-AS1, OTUD7A, OTUD7B, OTULIN, OTULIN-DT, OTX1, OTX2, OVCA2, OVOL1, OVOS2P, OXA1L, OXA1L-DT, OXCT1, OXLD1, OXNAD1, OXR1, OXSM, OXSR1, OXTR, P2RX4, P2RX5, P2RX6, P2RY2, P2RY6,
P3H1, P3H3, P3H4, P3R3URF, P3R3URF-PIK3R3, P4HA1, P4HA2, P4HA3, P4HB, P4HTM, PA2G4, PAAF1, PABIR1, PABIR2, PABIR3, PABPC1, PABPC1L, PABPC4, PABPN1, PACC1, PACRGL, PACS1, PACSIN1, PACSIN2, PACSIN3,
PADI2, PADI4, PAEP, PAF1, PAFAH1B1, PAFAH1B2, PAFAH1B3, PAFAH2, PAGE1, PAGR1, PAH, PAICS, PAIP1, PAIP2, PAK1, PAK2, PAK4, PALB2, PALD1, PALLD, PALM, PALM3, PALS1, PALS2, PAM,
PAM16, PAN2, PAN3, PANK1, PANK1-AS1, PANK2, PANK3, PANK4, PANX3, PAOX, PAPOLA, PAPOLG, PAPSS1, PAQR3, PAQR4, PAQR9, PAQR9-AS1, PARAIL, PARD3, PARD3B, PARD6A, PARD6B, PARD6G-AS1, PARG, PARGP1,
PARK7, PARL, PARN, PARP1, PARP10, PARP11, PARP12, PARP14, PARP15, PARP16, PARP2, PARP3, PARP4, PARP6, PARP8, PARP9, PARPBP, PARS2, PART1, PARVB, PARVG, PASK, PATL1, PATL1-DT, PATL2,
PATZ1, PAWR, PAWRP1, PAX6, PAX8, PAX8-AS1, PAX9, PAXBP1, PAXBP1-AS1, PAXIP1, PAXIP1-DT, PBDC1, PBK, PBLD, PBRM1, PBX1, PBX2, PBX3, PBX4, PBXIP1, PC, PCAT7, PCBD1, PCBD2, PCBP1,
PCBP1-AS1, PCBP2, PCBP3, PCBP4, PCCA, PCCB, PCDH1, PCDH10, PCDH10-DT, PCDH7, PCDH8, PCDH9, PCDHB2, PCDHB3, PCDHGB1, PCDHGB5, PCDHGB6, PCDHGB7, PCED1A, PCED1B, PCF11, PCGF1, PCGF2, PCGF3, PCGF3-AS1,
PCGF5, PCGF6, PCID2, PCIF1, PCK1, PCK2, PCLAF, PCM1, PCMT1, PCMTD1, PCMTD2, PCNA, PCNP, PCNT, PCNX1, PCNX2, PCNX3, PCNX4, PCNX4-DT, PCOLCE, PCOLCE-AS1, PCP4, PCSK1, PCSK4, PCSK6,
PCSK7, PCSK9, PCTP, PCYOX1, PCYOX1L, PCYT1A, PCYT2, PDAP1, PDCD1, PDCD10, PDCD11, PDCD2, PDCD2L, PDCD4, PDCD5, PDCD6, PDCD6IP, PDCD6IPP2, PDCD7, PDCL, PDCL2, PDCL3, PDE11A, PDE11A-AS1, PDE2A,
PDE2A-AS1, PDE3A, PDE3B, PDE4A, PDE4C, PDE4D, PDE5A, PDE6B, PDE6D, PDE7A, PDE7B-AS1, PDE8A, PDF, PDGFA, PDGFA-DT, PDGFB, PDGFRA, PDGFRB, PDHA1, PDHB, PDHX, PDIA2, PDIA3, PDIA4, PDIA5,
PDIA6, PDIK1L, PDK1, PDK2, PDLIM1, PDLIM2, PDLIM4, PDLIM5, PDLIM7, PDP1, PDP2, PDPK1, PDPN, PDPR, PDPR2P, PDRG1, PDS5A, PDS5B, PDSS1, PDSS2, PDXDC1, PDXK, PDXP, PDZD11, PDZD2,
PDZD7, PDZD8, PDZD9, PDZK1, PEA15, PEAK1, PEAR1, PEBP1, PEBP4, PECR, PEDS1, PEDS1-UBE2V1, PEF1, PEG10, PEG3, PELATON, PELI1, PELI2, PELI3, PELO, PELO-AS1, PELP1, PELP1-DT, PEMT, PEPD,
PER1, PER2, PER3, PERP, PES1, PES1P1, PET100, PET117, PEX1, PEX10, PEX11A, PEX11B, PEX11G, PEX12, PEX13, PEX14, PEX16, PEX19, PEX2, PEX26, PEX3, PEX39, PEX5, PEX6, PFAS,
PFDN1, PFDN2, PFDN4, PFDN5, PFDN6, PFKFB2, PFKFB3, PFKFB3-AS1, PFKFB4, PFKL, PFKM, PFKP, PFN1, PFN2, PFN4, PGAM1, PGAM2, PGAM5, PGAP1, PGAP2, PGAP3, PGAP4, PGBD1, PGBD2, PGBD4,
PGBD5, PGCKA1, PGD, PGF, PGGHG, PGGT1B, PGK1, PGLS, PGLS-DT, PGM1, PGM2, PGM2L1, PGM3, PGP, PGPEP1, PGR, PGRMC1, PGRMC2, PGS1, PHACTR2, PHACTR4, PHAF1, PHAX, PHB1, PHB2,
PHC2, PHC3, PHETA1, PHF1, PHF10, PHF11, PHF12, PHF13, PHF14, PHF19, PHF2, PHF20, PHF20L1, PHF21A, PHF21B, PHF23, PHF3, PHF5A, PHF6, PHF7, PHF8, PHGDH, PHIP, PHKA1, PHKA2,
PHKB, PHKG2, PHLDA1, PHLDA1-AS1, PHLDA2, PHLDA3, PHLDB1, PHLDB2, PHLPP1, PHOSPHO1, PHOSPHO2, PHPT1, PHRF1, PHTF1, PHTF2, PHYH, PHYHIP, PHYHIPL, PHYKPL, PI4K2A, PI4K2B, PI4KA, PI4KB, PIAS1, PIAS2,
PIAS3, PIAS4, PIBF1, PICALM, PICART1, PICK1, PICSAR, PIDD1, PIERCE1, PIERCE2, PIEZO1, PIF1, PIGA, PIGB, PIGBOS1, PIGC, PIGF, PIGG, PIGH, PIGK, PIGL, PIGM, PIGN, PIGO, PIGO-AS1,
PIGP, PIGQ, PIGS, PIGT, PIGU, PIGV, PIGW, PIGX, PIGZ, PIH1D1, PIH1D2, PIK3AP1, PIK3C2A, PIK3C2B, PIK3C3, PIK3CA, PIK3CA-DT, PIK3CB, PIK3CG, PIK3IP1, PIK3R1, PIK3R2, PIK3R3, PIK3R4, PIK3R5,
PIK3R5-DT, PIKFYVE, PILRB, PIM1, PIM2, PIM3, PIMREG, PIN1, PIN1-DT, PIN4, PINK1, PINX1, PIP4K2A, PIP4K2B, PIP4K2C, PIP4P1, PIP4P2, PIP5K1A, PIP5K1B, PIP5KL1, PIPOX, PIR, PISD, PITHD1, PITPNA,
PITPNA-AS1, PITPNB, PITPNC1, PITPNM1, PITPNM3, PITRM1, PITX1, PITX1-AS1, PITX2, PITX3, PIWIL2, PIWIL4, PJA1, PJA2, PJVK, PKD1, PKD1L2, PKD2, PKD2L2, PKDCC, PKIB, PKIG, PKLR, PKM, PKMYT1,
PKN1, PKN2, PKN3, PKNOX1, PKNOX2, PKNOX2-DT, PKP2, PKP3, PKP4, PKP4-AS1, PLA2G12A, PLA2G15, PLA2G4C, PLA2G4D, PLA2G4E-AS1, PLA2G6, PLAA, PLAAT1, PLAAT3, PLAC8, PLAG1, PLAGL1, PLAGL2, PLAUR, PLBD1,
PLBD1-AS1, PLBD2, PLCB2, PLCB4, PLCD1, PLCD3, PLCG1, PLCG1-AS1, PLCH1, PLCH2, PLCL1, PLCXD1, PLCXD2, PLD1, PLD3, PLD6, PLEC, PLEKHA2, PLEKHA3, PLEKHA4, PLEKHA5, PLEKHA8, PLEKHA8P1, PLEKHB2, PLEKHF2,
PLEKHG1, PLEKHG2, PLEKHG4, PLEKHG4B, PLEKHG5, PLEKHG6, PLEKHH1, PLEKHH2, PLEKHH3, PLEKHJ1, PLEKHM1, PLEKHM2, PLEKHM3, PLEKHN1, PLEKHO1, PLEKHO2, PLGRKT, PLIN2, PLIN3, PLIN5, PLK1, PLK2, PLK3, PLK4, PLK5,
PLLP, PLOD1, PLOD2, PLOD3, PLPBP, PLPP3, PLPP5, PLPP6, PLPPR2, PLRG1, PLS1, PLSCR1, PLSCR2, PLSCR3, PLSCR4, PLTP, PLVAP, PLXDC1, PLXNA2, PLXNA3, PLXNA4-AS2, PLXNB1, PLXNB3, PLXND1, PMAIP1,
PMEL, PMEPA1, PMF1, PMF1-BGLAP, PMFBP1, PML, PMM1, PMP22, PMPCA, PMPCB, PMS1, PMS2, PMS2CL, PMS2P3, PMS2P4, PMVK, PNCK, PNISR, PNKD, PNKP, PNLDC1, PNMA1, PNMA8A, PNMA8B, PNMA8C,
PNMT, PNN, PNO1, PNP, PNPLA1, PNPLA2, PNPLA3, PNPLA4, PNPLA6, PNPLA7, PNPLA8, PNPO, PNPT1, PNRC1, PNRC1-DT, PNRC2, POC1A, POC5, PODN, PODNL1, PODXL, PODXL2, POFUT1, POFUT2, POFUT3,
POGK, POGLUT1, POGLUT2, POGLUT3, POGZ, POLA1, POLA2, POLB, POLD1, POLD2, POLD3, POLD4, POLDIP2, POLDIP3, POLE, POLE2, POLE3, POLE4, POLG, POLG-DT, POLG2, POLH, POLI, POLK, POLL,
POLM, POLN, POLQ, POLR1A, POLR1B, POLR1C, POLR1E, POLR1F, POLR1G, POLR1H, POLR1HASP, POLR2B, POLR2C, POLR2D, POLR2E, POLR2F, POLR2F-AS1, POLR2G, POLR2H, POLR2I, POLR2J, POLR2J2, POLR2J2-UPK3BL1, POLR2J3-UPK3BL2, POLR2J4,
POLR2K, POLR2L, POLR2M, POLR3A, POLR3B, POLR3C, POLR3D, POLR3E, POLR3F, POLR3G, POLR3GL, POLR3H, POLR3K, POLRMT, POM121, POM121C, POM121L2, POMGNT1, POMGNT2, POMK, POMP, POMT1, POMT2, POMZP3, PON2,
PON3, POP1, POP4, POP5, POP7, POR, POT1, POU2AF1, POU2AF3, POU2F1, POU2F2, POU2F3, POU3F1, POU3F2, POU4F1, POU6F1, PPA1, PPA2, PPAN, PPAN-P2RY11, PPARA, PPARD, PPARG, PPARGC1A, PPARGC1B,
PPAT, PPCDC, PPCS, PPDPF, PPEF1, PPFIA1, PPFIA3, PPFIA4, PPFIBP1, PPFIBP2, PPHLN1, PPIA, PPIAP68, PPIB, PPIC, PPID, PPIE, PPIEL, PPIF, PPIG, PPIH, PPIL1, PPIL2, PPIL3, PPIL4,
PPIL6, PPIP5K2, PPM1A, PPM1B, PPM1D, PPM1E, PPM1F, PPM1G, PPM1H, PPM1J, PPM1K, PPM1K-DT, PPM1L, PPM1M, PPM1N, PPME1, PPOX, PPP1CA, PPP1CB, PPP1CC, PPP1R10, PPP1R11, PPP1R12A, PPP1R12A-AS1, PPP1R12B,
PPP1R12C, PPP1R13B, PPP1R13B-DT, PPP1R13L, PPP1R14A, PPP1R14B, PPP1R14B-AS1, PPP1R14C, PPP1R15A, PPP1R15B, PPP1R16A, PPP1R16B, PPP1R18, PPP1R1B, PPP1R2, PPP1R21, PPP1R26, PPP1R26-AS1, PPP1R27, PPP1R35, PPP1R35-AS1, PPP1R37, PPP1R3B, PPP1R3C, PPP1R3D,
PPP1R3E, PPP1R3F, PPP1R42, PPP1R7, PPP1R8, PPP1R9A, PPP1R9B, PPP2CA, PPP2CB, PPP2R1A, PPP2R1B, PPP2R2A, PPP2R2C, PPP2R2D, PPP2R3A, PPP2R3B, PPP2R3C, PPP2R5A, PPP2R5B, PPP2R5C, PPP2R5D, PPP2R5E, PPP3CA, PPP3CB, PPP3CB-AS1,
PPP3CC, PPP3R1, PPP4C, PPP4R1, PPP4R2, PPP4R3A, PPP4R3B, PPP4R3B-DT, PPP4R4, PPP5C, PPP5D1P, PPP6C, PPP6R1, PPP6R2, PPP6R3, PPRC1, PPT1, PPT2, PPT2-EGFL8, PPTC7, PPWD1, PQBP1, PRADC1, PRAF2, PRAG1,
PRAME, PRAME-AS, PRANCR, PRAP1, PRC1, PRCC, PRCD, PRCP, PRDM1, PRDM10, PRDM10-DT, PRDM11, PRDM12, PRDM15, PRDM16, PRDM16-DT, PRDM2, PRDM4, PRDM6-AS1, PRDM8-AS1, PRDX1, PRDX2, PRDX3, PRDX4, PRDX5,
PRDX6, PREB, PRECSIT, PRELID1, PRELID2, PRELID3A, PRELID3B, PRELID3BP5, PREP, PREPL, PREX1, PRH1, PRH1-PRR4, PRICKLE1, PRICKLE3, PRICKLE4, PRIM1, PRIM2, PRIMPOL, PRKAA1, PRKAB1, PRKAB1-AS1, PRKAB2, PRKACA, PRKACB,
PRKAG1, PRKAG2, PRKAR1A, PRKAR1B, PRKAR1B-AS1, PRKAR2A, PRKAR2A-AS1, PRKAR2B, PRKCA, PRKCB, PRKCD, PRKCE, PRKCG, PRKCH, PRKCI, PRKCQ, PRKCQ-AS1, PRKCSH, PRKCZ, PRKD2, PRKD3, PRKD3-DT, PRKDC, PRKG1-AS1, PRKRA,
PRKRIP1, PRKX, PRLR, PRM3, PRMT1, PRMT2, PRMT2IP, PRMT3, PRMT5, PRMT5-DT, PRMT6, PRMT7, PRMT9, PRND, PRNP, PROB1, PROC, PROCA1, PROCR, PRODH2, PRODHLP, PROM1, PRORP, PRORSD1P, PROS1,
PROSER1, PROSER2, PROSER2-AS1, PROSER3, PROX1, PROX1-AS1, PROZ, PRP4K, PRPF18, PRPF19, PRPF3, PRPF31, PRPF38A, PRPF38B, PRPF39, PRPF39-DT, PRPF4, PRPF40A, PRPF40B, PRPF6, PRPF8, PRPH, PRPS1, PRPS2, PRPSAP1,
PRPSAP2, PRR11, PRR12, PRR13, PRR14, PRR14L, PRR15, PRR16, PRR19, PRR22, PRR23A, PRR29, PRR29-AS1, PRR3, PRR36, PRR4, PRR5, PRR5-ARHGAP8, PRR7, PRRC1, PRRC2A, PRRC2B, PRRC2C, PRRG1, PRRG2,
PRRT1, PRRT2, PRRT3, PRRT3-AS1, PRRT4, PRRX2-AS1, PRSS21, PRSS23, PRSS27, PRSS30P, PRSS35, PRSS36, PRSS48, PRSS8, PRTFDC1, PRUNE1, PRXL2A, PRXL2B, PRXL2C, PSAP, PSAT1, PSCA, PSD, PSD2-AS1, PSD3,
PSD4, PSEN1, PSEN2, PSENEN, PSIP1, PSMA1, PSMA2, PSMA2P3, PSMA3, PSMA3-AS1, PSMA4, PSMA5, PSMA6, PSMA7, PSMB1, PSMB10, PSMB3, PSMB4, PSMB5, PSMB6, PSMB7, PSMB8, PSMB9, PSMC1, PSMC2,
PSMC3, PSMC3IP, PSMC4, PSMC5, PSMC6, PSMD1, PSMD10, PSMD11, PSMD12, PSMD13, PSMD14, PSMD14-DT, PSMD2, PSMD3, PSMD4, PSMD5, PSMD6, PSMD7, PSMD7-DT, PSMD8, PSMD9, PSME1, PSME2, PSME3, PSME3IP1,
PSME4, PSMF1, PSMG1, PSMG2, PSMG3, PSMG3-AS1, PSORS1C1, PSPC1, PSPH, PSRC1, PSTK, PSTPIP1, PSTPIP2, PTAR1, PTBP1, PTBP2, PTBP3, PTCD1, PTCD2, PTCD3, PTCH1, PTCH2, PTCRA, PTDSS1, PTDSS2,
PTEN, PTENP1, PTENP1-AS, PTER, PTGDS, PTGER1, PTGER3, PTGER4, PTGES, PTGES2, PTGES2-DT, PTGES3, PTGES3L, PTGES3L-AARSD1, PTGFRN, PTGIR, PTGR2, PTGR3, PTGS1, PTGS2, PTH1R, PTHLH, PTK2, PTK2B, PTK6,
PTK7, PTMA, PTMS, PTOV1, PTOV1-AS1, PTP4A1, PTP4A2, PTP4A3, PTPA, PTPDC1, PTPN1, PTPN11, PTPN12, PTPN14, PTPN18, PTPN2, PTPN21, PTPN23, PTPN23-DT, PTPN3, PTPN4, PTPN6, PTPN7, PTPN9, PTPRA,
PTPRB, PTPRF, PTPRG, PTPRH, PTPRJ, PTPRK, PTPRM, PTPRN, PTPRN2, PTPRS, PTPRU, PTPRZ1, PTRH1, PTRH2, PTRHD1, PTS, PTTG1, PTTG1IP, PUDP, PUF60, PUM1, PUM2, PUM3, PURA, PURB,
PURG, PURPL, PUS1, PUS10, PUS3, PUS7, PUS7L, PUSL1, PVALB, PVR, PVRIG, PVT1, PWP1, PWWP2A, PWWP2B, PWWP3A, PXDC1, PXK, PXMP2, PXN, PXN-AS1, PXT1, PXYLP1, PYCARD-AS1, PYCR1,
PYCR2, PYCR3, PYDC1, PYGB, PYGL, PYGM, PYGO1, PYGO2, PYM1, PYROXD1, PYROXD2, PYURF, PYY, QARS1, QDPR, QKI, QNG1, QPCTL, QPRT, QRFP, QRICH1, QRICH2, QRSL1, QSER1, QSOX1,
QSOX2, QTGAL, QTMAN, QTMAN-AS1, QTRT1, QTRT2, R3HCC1, R3HCC1L, R3HDM1, R3HDM2, R3HDM2-DT, R3HDM4, R3HDML-AS1, RAB10, RAB11A, RAB11B, RAB11B-AS1, RAB11FIP1, RAB11FIP2, RAB11FIP3, RAB11FIP4, RAB11FIP5, RAB12, RAB14, RAB18,
RAB19, RAB1A, RAB1B, RAB20, RAB21, RAB22A, RAB23, RAB24, RAB25, RAB26, RAB27A, RAB28, RAB2A, RAB2B, RAB30, RAB30-DT, RAB31, RAB32, RAB33B, RAB33B-AS1, RAB34, RAB35, RAB35-AS1, RAB36, RAB37,
RAB39A, RAB3A, RAB3B, RAB3D, RAB3GAP1, RAB3GAP2, RAB3IL1, RAB3IP, RAB3IP-DT, RAB40B, RAB40C, RAB43, RAB4A, RAB4A-AS1, RAB4B, RAB5A, RAB5B, RAB5C, RAB5IF, RAB6A, RAB6B, RAB7A, RAB8A, RAB9A, RABAC1,
RABEP1, RABEP2, RABEPK, RABGAP1, RABGAP1L, RABGAP1L-DT, RABGEF1, RABGGTA, RABGGTB, RABIF, RABL2B, RABL3, RABL6, RAC1, RAC2, RAC3, RACGAP1, RACK1, RAD1, RAD17, RAD18, RAD21, RAD21-AS1, RAD21L1, RAD23A,
RAD23B, RAD50, RAD51, RAD51-AS1, RAD51AP1, RAD51AP2, RAD51B, RAD51C, RAD51D, RAD52, RAD54B, RAD54L, RAD9A, RAD9B, RADIL, RAE1, RAET1E-AS1, RAET1K, RAET1L, RAF1, RAG1, RAI1, RAI14, RALA, RALB,
RALBP1, RALGAPA1, RALGAPA2, RALGAPB, RALGDS, RALGPS1, RALGPS2, RALY, RAMAC, RAMP1, RAN, RANBP1, RANBP10, RANBP17, RANBP2, RANBP3, RANBP3-DT, RANBP6, RANBP9, RANGAP1, RANGRF, RAP1A, RAP1B, RAP1GAP, RAP1GDS1,
RAP2A, RAP2B, RAPGEF1, RAPGEF2, RAPGEF3, RAPGEF6, RAPGEFL1, RAPH1, RAPSN, RARA, RARG, RARRES2P6, RARS1, RARS2, RASA1, RASA2, RASAL1, RASAL2, RASAL2-AS1, RASD1, RASD2, RASGRF1, RASGRP2, RASGRP4, RASIP1,
RASL10B, RASSF1, RASSF3, RASSF3-AS1, RASSF4, RASSF5, RASSF8, RASSF8-AS1, RAVER1, RAVER2, RAX, RB1, RB1-DT, RB1CC1, RBAK, RBAK-RBAKDN, RBAKDN, RBBP4, RBBP5, RBBP6, RBBP7, RBBP8, RBBP9, RBCK1, RBFA,
RBFOX1, RBFOX2, RBIS, RBKS, RBL1, RBL2, RBM10, RBM11, RBM12, RBM12B, RBM12B-DT, RBM14, RBM14-RBM4, RBM15, RBM15-AS1, RBM15B, RBM17, RBM18, RBM19, RBM22, RBM23, RBM24, RBM25, RBM26, RBM26-AS1,
RBM27, RBM27-POU4F3, RBM28, RBM3, RBM33, RBM33-DT, RBM34, RBM38, RBM39, RBM4, RBM42, RBM43, RBM44, RBM45, RBM47, RBM48, RBM4B, RBM5, RBM6, RBM7, RBM8A, RBMS1, RBMS3, RBMS3-AS3, RBMX,
RBMX2, RBMXL1, RBP1, RBP4, RBP5, RBPJ, RBPJL, RBPMS, RBSN, RBX1, RC3H1, RC3H1-DT, RC3H2, RCAN1, RCAN2, RCAN2-DT, RCAN3, RCBTB1, RCBTB2, RCC1, RCC1L, RCC2, RCC2-AS1, RCCD1, RCE1,
RCHY1, RCL1, RCN1, RCN2, RCN3, RCOR1, RCOR2, RCOR3, RCSD1, RDH10, RDH10-AS1, RDH11, RDH13, RDH14, RDM1, RDM1P5, RDUR, RDX, RECQL, RECQL5, REEP2, REEP3, REEP4, REEP5, REEP6,
REL, REL-DT, RELA, RELB, RELCH, RELL1, RELN, RELT, REPIN1, REPS1, RER1, RERE, RESF1, RESP18, REST, RETREG1, RETREG2, RETREG3, RETSAT, REV1, REV3L, REX1BD, REXO1, REXO2, REXO4,
REXO5, RF02164, RFC1, RFC2, RFC3, RFC4, RFC5, RFESD, RFFL, RFK, RFT1, RFWD3, RFX1, RFX2, RFX3, RFX5, RFX5-AS1, RFX7, RFXANK, RFXAP, RGCC, RGL1, RGL2, RGMA, RGMB,
RGMB-AS1, RGN, RGP1, RGS10, RGS12, RGS14, RGS16, RGS17, RGS19, RGS2, RGS20, RGS3, RGS5, RGS9, RHAG, RHBDD1, RHBDD2, RHBDD3, RHBDF1, RHBDL1, RHBG, RHCE, RHEB, RHNO1, RHOA,
RHOB, RHOBTB1, RHOBTB2-AS1, RHOBTB3, RHOC, RHOF, RHOG, RHOQ, RHOT1, RHOT2, RHOV, RHPN1, RHPN1-AS1, RHPN2, RIBC1, RIBC2, RIC1, RIC8A, RIC8B, RICTOR, RIDA, RIF1, RIGI, RIIAD1, RILP,
RILPL2, RIMKLB, RIMOC1, RIMS3, RIN1, RIN2, RING1, RINT1, RIOK1, RIOK2, RIOK3, RIOX1, RIOX2, RIPK1, RIPK2, RIPOR1, RIT1, RITA1, RLF, RLIG1, RLIM, RLN3, RMC1, RMDN1, RMDN2,
RMDN3, RMI1, RMI2, RMND1, RMND5B, RMP24, RMP64, RMRP, RMST, RN7SK, RN7SKP106, RN7SKP11, RN7SKP114, RN7SKP152, RN7SKP175, RN7SKP276, RN7SL1, RN7SL160P, RN7SL181P, RN7SL2, RN7SL3, RN7SL346P, RN7SL382P, RN7SL392P, RN7SL459P,
RN7SL45P, RN7SL471P, RN7SL480P, RN7SL521P, RN7SL525P, RN7SL574P, RN7SL621P, RN7SL653P, RN7SL657P, RN7SL688P, RN7SL736P, RN7SL774P, RN7SL832P, RNA5S12, RNA5S17, RNA5SP110, RNA5SP146, RNA5SP155, RNA5SP174, RNA5SP18, RNA5SP190, RNA5SP21, RNA5SP221, RNA5SP237, RNA5SP242,
RNA5SP243, RNA5SP283, RNA5SP296, RNA5SP324, RNA5SP40, RNA5SP477, RNA5SP528, RNA5SP60, RNASE11, RNASE4, RNASEH1, RNASEH1-DT, RNASEH2A, RNASEH2B, RNASEH2C, RNASEK, RNASEK-C17orf49, RNASET2, RND1, RND2, RND3, RNF10, RNF103, RNF103-CHMP3, RNF11,
RNF111, RNF113A, RNF114, RNF115, RNF121, RNF122, RNF123, RNF126, RNF128, RNF13, RNF130, RNF135, RNF138, RNF139, RNF139-DT, RNF14, RNF141, RNF144A, RNF144B, RNF145, RNF146, RNF149, RNF14P3, RNF157, RNF157-AS1,
RNF166, RNF167, RNF168, RNF169, RNF170, RNF181, RNF182, RNF185, RNF187, RNF19A, RNF19B, RNF2, RNF20, RNF207, RNF212, RNF213, RNF213-AS1, RNF214, RNF215, RNF216, RNF216P1, RNF220, RNF223, RNF225, RNF227,
RNF24, RNF25, RNF26, RNF31, RNF32, RNF32-DT, RNF34, RNF38, RNF39, RNF4, RNF40, RNF41, RNF43, RNF44, RNF5, RNF6, RNF7, RNF8, RNFT1, RNFT1-DT, RNFT2, RNGTT, RNH1, RNLS, RNMT,
RNPC3, RNPC3-DT, RNPEP, RNPEPL1, RNPS1, RNU1-1, RNU1-108P, RNU1-148P, RNU1-2, RNU1-38P, RNU1-67P, RNU1-88P, RNU1-91P, RNU11, RNU12, RNU2-17P, RNU2-2, RNU2-37P, RNU2-4P, RNU2-63P, RNU4-1, RNU4-2, RNU4ATAC, RNU5A-1, RNU5A-8P,
RNU5B-1, RNU5D-1, RNU5E-1, RNU5E-4P, RNU5E-6P, RNU5F-1, RNU6-1, RNU6-1055P, RNU6-1064P, RNU6-1194P, RNU6-1299P, RNU6-1327P, RNU6-150P, RNU6-176P, RNU6-2, RNU6-225P, RNU6-425P, RNU6-559P, RNU6-563P, RNU6-7, RNU6-728P, RNU6-781P, RNU6-8, RNU6-9, RNU6-911P,
RNU6-92P, RNU6-970P, RNU6-992P, RNU6ATAC, RNU6ATAC18P, RNU7-1, RNU7-181P, RNU7-194P, RNU7-27P, RNU7-65P, RNVU1-14, RNVU1-15, RNVU1-18, RNVU1-19, RNVU1-2, RNVU1-21, RNVU1-22, RNVU1-23, RNVU1-24, RNVU1-26, RNVU1-27, RNVU1-28, RNVU1-2A, RNVU1-3, RNVU1-31,
RNVU1-34, RNVU1-4, RNVU1-6, RNVU1-7, RNY1, RNY1P11, RNY1P9, RNY3, RO60, ROBO1, ROBO3, ROCK1, ROCK2, ROGDI, ROM1, ROMO1, ROPN1L, ROR1, ROR2, RORA, RORA-AS1, RORC, RPA1, RPA2, RPA3,
RPAIN, RPAP1, RPAP2, RPAP3, RPE, RPF1, RPF2, RPGR, RPGRIP1L, RPH3AL, RPIA, RPL10, RPL10A, RPL10P15, RPL11, RPL12, RPL13, RPL13A, RPL13P5, RPL14, RPL15, RPL15P4, RPL17, RPL17-C18orf32, RPL18,
RPL18A, RPL19, RPL21, RPL21P29, RPL22, RPL22L1, RPL23, RPL23A, RPL23AP42, RPL23AP79, RPL23AP8, RPL23AP82, RPL23AP92, RPL24, RPL26, RPL26L1, RPL26L1-AS1, RPL27, RPL27A, RPL27P12, RPL28, RPL29, RPL3, RPL30, RPL31,
RPL32, RPL32P27, RPL32P3, RPL34, RPL34-DT, RPL35, RPL35A, RPL36, RPL36A, RPL36A-HNRNPH2, RPL36AL, RPL36P12, RPL36P20, RPL37, RPL37A, RPL37A-DT, RPL38, RPL39, RPL39L, RPL3L, RPL4, RPL41, RPL5, RPL6, RPL6P25,
RPL7, RPL7A, RPL7L1, RPL8, RPL9, RPL9P14, RPLP0, RPLP0P10, RPLP1, RPLP2, RPN1, RPN2, RPP14, RPP21, RPP25L, RPP30, RPP38, RPP38-DT, RPP40, RPPH1, RPRD1A, RPRD1B, RPRD2, RPS10, RPS10-NUDT3,
RPS11, RPS12, RPS13, RPS14, RPS15, RPS15A, RPS16, RPS17, RPS18, RPS19, RPS19BP1, RPS2, RPS20, RPS21, RPS21-DT, RPS23, RPS24, RPS25, RPS26, RPS27, RPS27A, RPS27AP4, RPS27L, RPS28, RPS29,
RPS2P46, RPS3, RPS3A, RPS3AP37, RPS4X, RPS4Y1, RPS5, RPS6, RPS6KA1, RPS6KA2, RPS6KA3, RPS6KA4, RPS6KA5, RPS6KB1, RPS6KB2, RPS6KC1, RPS6KL1, RPS7, RPS8, RPS8P8, RPS9, RPSA, RPSAP31, RPSAP54, RPTOR,
RPUSD1, RPUSD2, RPUSD3, RPUSD4, RRAGA, RRAGB, RRAGC, RRAGC-DT, RRAS, RRAS2, RRBP1, RREB1, RRM1, RRM2, RRM2B, RRN3, RRN3P1, RRP1, RRP12, RRP15, RRP1B, RRP36, RRP7A, RRP7BP, RRP8,
RRP9, RRS1, RRS1-DT, RSAD1, RSAD2, RSBN1, RSBN1L, RSF1, RSL1D1, RSL24D1, RSPH1, RSPH1-DT, RSPH14, RSPH3, RSPH9, RSPO2, RSPRY1, RSRC1, RSRC2, RSRP1, RSU1, RTBDN, RTBDN-AS1, RTCA, RTEL1,
RTEL1-TNFRSF6B, RTF1, RTF2, RTKN, RTKN2, RTL1, RTL10, RTL8A, RTL8C, RTN2, RTN3, RTN4, RTN4IP1, RTN4R, RTN4RL1, RTN4RL1-AS1, RTN4RL2, RTRAF, RTTN, RUBCN, RUBCNL, RUFY1, RUFY2, RUFY3, RUFY4,
RUMY2, RUNDC1, RUNDC3A, RUNDC3B, RUNX2, RUNX3, RUSC1, RUSC1-AS1, RUSC2, RUSF1, RUSF1-DT, RUVBL1, RUVBL1-AS1, RUVBL2, RWDD1, RWDD2A, RWDD2B, RWDD3, RWDD3-DT, RWDD4, RXFP3, RXFP4, RXRA, RXRB, RXRG,
RXYLT1, RYK, RYR2, S100A1, S100A10, S100A11, S100A13, S100A14, S100A16, S100A2, S100A4, S100P, S100PBP, S1PR1, S1PR4, S1PR5, SAAL1, SAC3D1, SACK1A, SACK1D, SACK1G, SACK1H, SACM1L, SACS, SAE1,
SAFB, SAFB2, SALL1, SAMD10, SAMD11, SAMD13, SAMD14, SAMD4A, SAMD4B, SAMD8, SAMHD1, SAMM50, SAMMSON, SAMSN1, SAMTOR, SANBR, SAP130, SAP18, SAP25, SAP30, SAP30-DT, SAP30BP, SAP30L, SAP30L-AS1, SAPCD1,
SAPCD2, SAR1A, SAR1B, SARAF, SARDH, SARM1, SARNP, SARS1, SARS2, SART1, SART3, SASH1, SASS6, SAT1, SAT1-DT, SAT2, SATB1, SATB2, SATB2-AS1, SAV1, SAXO1, SAXO2, SAXO3, SAXO5, SAXO6,
SAYSD1, SBDS, SBDSP1, SBF1, SBF2-AS1, SBK1, SBK3, SBNO1, SBNO1-AS1, SBNO2, SC5D, SCAANT1, SCAF1, SCAF11, SCAF4, SCAF8, SCAI, SCAMP1, SCAMP1-AS1, SCAMP2, SCAMP3, SCAMP4, SCAMP5, SCAND1, SCAND3,
SCAND3-AS1, SCAP, SCAPER, SCARA5, SCARB1, SCARNA16, SCARNA17, SCARNA2, SCART1, SCAT1, SCAT2, SCD, SCFD1, SCFD2, SCG2, SCG3, SCG5, SCGB1D2, SCGN, SCIRT, SCLT1, SCLY, SCMH1-DT, SCML2, SCN1A,
SCN1B, SCN3A, SCN3B, SCN4B, SCN5A, SCN8A, SCN9A, SCNN1A, SCNN1D, SCNN1G, SCO1, SCO2, SCOC, SCP2, SCPEP1, SCRIB, SCRN2, SCRN3, SCRT1, SCTR-AS1, SCUBE3, SCX, SCYL2, SCYL3, SDAD1,
SDAD1P1, SDC1, SDC2, SDC3, SDC4, SDCBP, SDCBP2, SDCBP2-AS1, SDCCAG8, SDE2, SDF2, SDF2L1, SDF4, SDHA, SDHAF1, SDHAF2, SDHAF3, SDHAF4, SDHAP3, SDHAP4, SDHB, SDHC, SDHD, SDK1, SDK2,
SDR16C5, SDR39U1, SDSL, SEC11A, SEC11C, SEC13, SEC14L1, SEC14L5, SEC16A, SEC1P, SEC22A, SEC22B, SEC22C, SEC23A, SEC23A-AS1, SEC23B, SEC23IP, SEC24A, SEC24B, SEC24B-AS1, SEC24C, SEC24D, SEC31A, SEC61A1, SEC61B,
SEC61G, SEC61G-DT, SEC62, SEC63, SECISBP2, SECISBP2L, SECTM1, SEH1L, SEL1L, SEL1L3, SELENBP1, SELENOF, SELENOH, SELENOI, SELENOK, SELENOM, SELENON, SELENOO, SELENOOLP, SELENOP, SELENOS, SELENOT, SELENOV, SELENOW, SELL,
SELPLG, SEM1, SEMA3B, SEMA3C, SEMA3G, SEMA4A, SEMA4B, SEMA4C, SEMA4F, SEMA4G, SEMA6A, SEMA6B, SEMA6C, SEMA6D, SEMA7A, SENP1, SENP2, SENP3, SENP5, SENP6, SENP7, SENP8, SEPHS1, SEPHS1P6, SEPSECS,
SEPTIN1, SEPTIN10, SEPTIN11, SEPTIN2, SEPTIN5, SEPTIN7, SEPTIN7-DT, SEPTIN7P13, SEPTIN7P2, SEPTIN7P6, SEPTIN7P9, SEPTIN8, SEPTIN9, SERAC1, SERBP1, SERF2, SERGEF, SERHL, SERHL2, SERINC1, SERINC2, SERINC3, SERINC4, SERINC5, SERP1,
SERPINA1, SERPINA10, SERPINA11, SERPINA12, SERPINA3, SERPINA4, SERPINA5, SERPINA6, SERPINB1, SERPINB10, SERPINB6, SERPINB8, SERPINB9, SERPINE1, SERPINF1, SERPINF2, SERPINH1, SERPINI1, SERTAD1, SERTAD2, SERTAD3, SERTAD3-AS1, SESN1, SESN2, SESN3,
SESTD1, SET, SETD1A, SETD1B, SETD2, SETD3, SETD4, SETD5, SETD6, SETD9, SETDB1, SETDB2, SETMAR, SETX, SEZ6, SEZ6L, SEZ6L2, SF1, SF3A1, SF3A2, SF3A3, SF3B1, SF3B2, SF3B3, SF3B4,
SF3B5, SF3B6, SFI1, SFMBT1, SFN, SFPQ, SFR1, SFRP2, SFRP4, SFSWAP, SFT2D1, SFT2D2, SFT2D3, SFTA2, SFTPC, SFXN1, SFXN2, SFXN3, SFXN4, SFXN5, SGCE, SGF29, SGK1, SGK2, SGMS1,
SGMS2, SGO1, SGO2, SGPL1, SGPP1, SGSM1, SGSM2, SGSM3, SGTA, SGTB, SH2B1, SH2B2, SH2B3, SH2D2A, SH2D3A, SH2D3C, SH2D5, SH2D6, SH2D7, SH3BGR, SH3BGRL, SH3BGRL2, SH3BP1, SH3BP2, SH3BP4,
SH3BP5L, SH3D19, SH3GL1, SH3GLB1, SH3GLB2, SH3PXD2A, SH3PXD2B, SH3RF2, SH3TC1, SH3YL1, SHARPIN, SHB, SHBG, SHC1, SHC2, SHC3, SHC4, SHCBP1, SHE, SHF, SHFL, SHH, SHISA2, SHISA5, SHISA7,
SHISA8, SHISAL2A, SHISAL2B, SHKBP1, SHLD1, SHLD2, SHLD3, SHMT1, SHMT2, SHOC1, SHOC2, SHPK, SHPRH, SHQ1, SHROOM1, SHTN1, SIAE, SIAH1, SIAH2, SIDT2, SIGIRR, SIGLEC10, SIGLEC9, SIGLECL1, SIGMAR1,
SIK2, SIK3, SIKE1, SIL1, SIM2, SIN3A, SIN3B, SINHCAF, SIPA1, SIPA1L1, SIPA1L3, SIRAL1, SIRAL2, SIRPA, SIRT1, SIRT2, SIRT3, SIRT4, SIRT5, SIRT6, SIRT7, SIVA1, SIX2, SIX4, SIX5,
SKA1, SKA2, SKA3, SKAP2, SKI, SKIC2, SKIC3, SKIC8, SKIDA1, SKIL, SKP1, SKP2, SLAIN1, SLAIN2, SLBP, SLC10A3, SLC10A7, SLC11A1, SLC11A2, SLC12A1, SLC12A2, SLC12A2-DT, SLC12A3, SLC12A4, SLC12A5,
SLC12A5-AS1, SLC12A6, SLC12A7, SLC12A8, SLC12A9, SLC13A3, SLC13A5, SLC15A4, SLC16A1, SLC16A10, SLC16A13, SLC16A3, SLC16A5, SLC16A6, SLC16A7, SLC16A9, SLC17A5, SLC17A7, SLC17A9, SLC18B1, SLC19A1, SLC19A2, SLC19A3, SLC1A4, SLC1A5,
SLC20A1, SLC20A2, SLC22A11, SLC22A12, SLC22A23, SLC22A31, SLC22A4, SLC22A5, SLC22A7, SLC23A1, SLC24A1, SLC25A1, SLC25A10, SLC25A11, SLC25A12, SLC25A13, SLC25A14, SLC25A16, SLC25A17, SLC25A19, SLC25A20, SLC25A21, SLC25A22, SLC25A23, SLC25A24,
SLC25A25, SLC25A26, SLC25A27, SLC25A28, SLC25A29, SLC25A3, SLC25A30, SLC25A31, SLC25A32, SLC25A33, SLC25A34, SLC25A35, SLC25A36, SLC25A37, SLC25A38, SLC25A39, SLC25A4, SLC25A40, SLC25A42, SLC25A43, SLC25A44, SLC25A45, SLC25A46, SLC25A48, SLC25A5,
SLC25A5-AS1, SLC25A51, SLC25A53, SLC25A6, SLC26A1, SLC26A10P, SLC26A11, SLC26A2, SLC27A1, SLC27A2, SLC27A3, SLC27A4, SLC27A5, SLC28A2-AS1, SLC29A1, SLC29A2, SLC29A3, SLC2A1, SLC2A1-DT, SLC2A11, SLC2A13, SLC2A2, SLC2A3, SLC2A4, SLC2A4RG,
SLC2A8, SLC2A9, SLC30A1, SLC30A10, SLC30A3, SLC30A5, SLC30A6, SLC30A6-DT, SLC30A6P1, SLC30A7, SLC30A8, SLC30A9, SLC31A1, SLC31A2, SLC33A1, SLC33A2, SLC34A1, SLC34A3, SLC35A1, SLC35A3, SLC35A4, SLC35A5, SLC35B1, SLC35B2, SLC35B3,
SLC35B4, SLC35C1, SLC35D1, SLC35D2, SLC35D4, SLC35E1, SLC35E2B, SLC35E3, SLC35E4, SLC35F2, SLC35F5, SLC35F6, SLC35G1, SLC35G2, SLC35H1, SLC36A1, SLC36A4, SLC37A1, SLC37A3, SLC37A4, SLC38A1, SLC38A10, SLC38A12, SLC38A2, SLC38A2-AS1,
SLC38A4-AS1, SLC38A6, SLC38A7, SLC38A8, SLC38A9, SLC39A1, SLC39A10, SLC39A11, SLC39A13, SLC39A14, SLC39A3, SLC39A4, SLC39A5, SLC39A6, SLC39A7, SLC39A8, SLC39A9, SLC3A2, SLC40A1, SLC41A1, SLC41A2, SLC41A3, SLC41A3-AS1, SLC43A1, SLC43A2,
SLC43A3, SLC44A1, SLC44A2, SLC44A4, SLC45A4, SLC46A1, SLC46A2, SLC48A1, SLC49A3, SLC49A4, SLC4A1AP, SLC4A2, SLC4A5, SLC4A7, SLC4A8, SLC4A8-AS1, SLC50A1, SLC52A2, SLC52A3, SLC5A11, SLC5A2, SLC5A3, SLC5A5, SLC5A6, SLC5A9,
SLC60A1, SLC60A2, SLC60A2-DT, SLC61A1, SLC66A2, SLC66A3, SLC67A1, SLC67A2, SLC68A1, SLC6A14, SLC6A6, SLC6A7, SLC6A8, SLC6A9, SLC71A1, SLC71A2, SLC71A3P, SLC75A1, SLC7A1, SLC7A11, SLC7A11-AS1, SLC7A2, SLC7A3, SLC7A5, SLC7A5P1,
SLC7A6, SLC7A6OS, SLC7A7, SLC7A8, SLC7A9, SLC8A2, SLC8B1, SLC9A1, SLC9A2, SLC9A3-OT1, SLC9A3P3, SLC9A5, SLC9A6, SLC9A7, SLC9A7P1, SLC9A8, SLC9B1, SLC9B2, SLC9D1, SLCO2B1, SLCO3A1, SLCO4A1, SLCO4A1-AS1, SLCO5A1, SLEAR
